Organism: Homo sapiens
Source: Enrichr library Rummagene signatures
Set type: gene sets mined from supplementary tables of open-access papers
Resource: https://rummagene.com/

Labelled up (324):
ABAT, ABHD8, ACOT7, ACYP1, ADGRL4, ADO, ADSS1, AHNAK2, ALCAM, ALDH3B1, ALKBH5, ANGPTL4, ANK3, ANKRD13A, ANKRD28, AP3M2, APOD, AQR, ARAF, ARHGAP15, ARHGEF3, ARHGEF6, ARID5B, ARRDC4, ATAD2,
ATP5MJ, ATPAF1, BCL2L12, BEND7, BHLHE22, BIK, BIRC3, BTBD2, BTF3, CCL2, CD34, CD59, CD68, CD83, CDC14B, CDC14C, CDC25B, CDC42EP2, CDC42EP5, CDH6, CDK6, CENPV, CERT1, CHSY3, CKLF,
CNR1, CNST, COASY, COL3A1, COL8A1, COMT, CREBBP, CRYAB, CRYL1, CSPG4, CTPS1, CTSC, CTSD, CTSO, CYBRD1, DBNDD1, DCAKD, DCP2, DCUN1D4, DEPDC1, DEPDC7, DGCR8, DIP2B, DLX1, DLX5,
DNAJB6, DNASE1L1, DPH3, DPH3P1, DSEL, E2F6, ECHDC2, EDEM2, EGR1, EHBP1L1, EIF3A, EIF3F, EML1, EPAS1, EPS8, ERCC6L, EVA1A, EZH2, F12, FAM117B, FAM43A, FCHSD2, FGL2, FHDC1, FNDC3B,
FTH1, FUCA1, GAS7, GASK1B, GGACT, GIPC1, GIT2, GLE1, GMNN, GNAS, GPM6B, GRB14, GRM1, GSTM1, GSTM2, GSTM5, GUK1, H2AC25, H2AJ, HCFC1R1, HDAC9, HMGCS1, HNRNPM, HPCAL1, HSF2,
HSPA2, ID3, IDNK, IFRD1, IGF2BP2, IGF2BP3, IGFBP2, IGFBP3, IGFBP5, IGIP, INAVA, IRF2BPL, ITGB5, JPH1, JUND, KAT2B, KDELR3, KLHL7, LAMP2, LAPTM4B, LBH, LBR, LMBR1, LMNA, LRMDA,
LY96, MAD2L1, MAFF, MANBAL, MATN2, MED27, MED28, MED8, MEF2C, MEX3B, MGMT, MID1IP1, MIS12, MRPL53, MRPS5, MTURN, MTUS1, MXD4, MYADM, MZT1, NCAPG, NCBP3, NDP, NECTIN3, NFIC,
NIPAL3, NMRK1, NPRL3, NR2F2, NTS, NUAK1, NUDT9, NUP107, NUTF2, OAT, OLFML2A, OTUD6B, OXTR, P2RX6, PABPC1, PABPC3, PARVA, PCDHB16, PEBP1, PEPD, PFKFB3, PFKP, PGM2L1, PICK1, PIGV,
PIK3C2A, PINK1, PLAGL2, PLK4, PLPP2, PLXNB1, PMAIP1, PMEPA1, PMP2, PNISR, PNRC2, PODXL, PROSER2, PRRX2, PSMD7, PTPN11, PUS7, RAB40A, RAB40AL, RAB40B, RABAC1, RACGAP1, RARRES1, RASL12, RBM43,
RCAN1, REV1, RFC4, RFC5, RGL1, RGS17, RHOJ, RHOQ, RND3, RNF128, RPS15A, RPS24, RTN4, RUSC1, S100B, SAMD5, SCRG1, SEC14L2, SENP5, SERPINB2, SF3B1, SH2B3, SH3YL1, SHISA2, SIDT2,
SIPA1L2, SKAP2, SLC12A2, SLC25A42, SLC2A10, SLC35D4, SLC8B1, SMARCD3, SMARCE1, SMC4, SNRNP40, SNRPB2, SNTB1, SOX4, SPARC, SPDL1, SPRTN, SPRY4, SRI, SRP14, SRPX2, SSPN, SSU72, SSUH2, ST13,
ST13P4, ST13P5, ST6GAL1, ST6GALNAC6, STXBP6, SUMF2, SUSD5, SYTL2, SZRD1, TANGO2, TFAP2A, TFPI, TGFA, TGFB1I1, TGM2, TIMP2, TM9SF4, TMEM106B, TMEM150A, TMEM182, TMEM191B, TMEM191C, TMEM45A, TMLHE, TRAPPC6A,
TRIM2, TRIM8, TSC22D2, TSPYL1, TSPYL6, TTC3, TYW3, UBAP2L, UBE2E2, UBR7, UFM1, UQCR10, USO1, VCAM1, VPS26A, VPS41, VPS8, WDR4, WDR47, WIPI2, XPR1, YIPF5, YRDC, ZHX3

Set: PMC5589904-41598 2017 11366 MOESM3 ESM.xls-MM455 shBRN2 UP AND DOWN-Symbol
Study: PMC5589904
